Organism: Homo sapiens
Source: Human Protein Atlas

Genes (456):
- AADAT: (cell type enhanced, 31.9 nCPM)
- ABCC8: (cell type enhanced, 191.5 nCPM)
- ACKR2: (cell type enhanced, 10.6 nCPM)
- ACOT1: (cell type enhanced, 10.6 nCPM)
- ACTL6B: (group enriched, 31.9 nCPM)
- ACVR1C: (cell type enhanced, 138.3 nCPM)
- ADAMTS19: (cell type enhanced, 393.6 nCPM)
- ADCY6: (cell type enhanced, 74.5 nCPM)
- ADCYAP1R1: (cell type enhanced, 127.6 nCPM)
- ADGRA1: (cell type enhanced, 31.9 nCPM)
- AGBL4 (AGBL carboxypeptidase 4): (cell type enhanced, 1212.6 nCPM)
- AK4P3: (cell type enhanced, 21.3 nCPM)
- AKAP6: (cell type enhanced, 563.8 nCPM)
- ALK: (cell type enhanced, 138.3 nCPM)
- AMER1: (cell type enhanced, 10.6 nCPM)
- AMER3 (APC membrane recruitment protein 3): (cell type enhanced, 10.6 nCPM)
- AMPD2: (cell type enhanced, 95.7 nCPM)
- ANKFN1: (cell type enhanced, 191.5 nCPM)
- ANO4: (cell type enhanced, 489.3 nCPM)
- ANOS1: (cell type enhanced, 95.7 nCPM)
- AP3B2: (cell type enhanced, 95.7 nCPM)
- AP4B1 (adaptor related protein complex 4 subunit beta 1): (cell type enhanced, 42.5 nCPM)
- APC2: (cell type enhanced, 85.1 nCPM)
- APCDD1L: (cell type enhanced, 21.3 nCPM)
- APLN: (cell type enhanced, 21.3 nCPM)
- APLP1: (cell type enhanced, 159.6 nCPM)
- ARC: (cell type enhanced, 63.8 nCPM)
- ARHGAP36: (group enriched, 138.3 nCPM)
- ARHGAP4: (cell type enhanced, 31.9 nCPM)
- ARSF: (cell type enhanced, 42.5 nCPM)
- ARTN (artemin): (cell type enhanced, 10.6 nCPM)
- ASB4: (cell type enhanced, 42.5 nCPM)
- ASIC4: (cell type enhanced, 21.3 nCPM)
- ASTN2: (cell type enhanced, 670.1 nCPM)
- ATCAY: (cell type enhanced, 127.6 nCPM)
- ATXN7L2: (cell type enhanced, 10.6 nCPM)
- B3GALT5: (cell type enhanced, 31.9 nCPM)
- B3GAT1: (cell type enhanced, 42.5 nCPM)
- BICD1: (cell type enhanced, 521.2 nCPM)
- BMPER: (cell type enhanced, 127.6 nCPM)
- BRINP1: (cell type enhanced, 127.6 nCPM)
- BRINP2 (BMP/retinoic acid inducible neural specific 2): (cell type enhanced, 74.5 nCPM)
- BRINP3: (cell type enhanced, 202.1 nCPM)
- BSN: (cell type enhanced, 42.5 nCPM)
- C14orf132: (cell type enhanced, 74.5 nCPM)
- C14orf39: (cell type enhanced, 63.8 nCPM)
- C1orf226 (chromosome 1 open reading frame 226): (cell type enhanced, 31.9 nCPM)
- C4orf50: (cell type enhanced, 21.3 nCPM)
- CACNA1A: (cell type enhanced, 457.4 nCPM)
- CACNA1B: (cell type enhanced, 319.1 nCPM)
- CACNA1D: (cell type enhanced, 574.4 nCPM)
- CACNA1E: (cell type enhanced, 265.9 nCPM)
- CACNA2D3: (cell type enhanced, 989.2 nCPM)
- CACNB2: (cell type enhanced, 1457.3 nCPM)
- CACNG4: (cell type enhanced, 42.5 nCPM)
- CADPS: (cell type enhanced, 1297.7 nCPM)
- CALY: (cell type enhanced, 148.9 nCPM)
- CAMK2B: (cell type enhanced, 159.6 nCPM)
- CAMK2N2: (cell type enhanced, 31.9 nCPM)
- CAMK4: (cell type enhanced, 138.3 nCPM)
- CAMKK1: (cell type enhanced, 53.2 nCPM)
- CARTPT: (group enriched, 148.9 nCPM)
- CASKIN1: (cell type enhanced, 21.3 nCPM)
- CBX7: (cell type enhanced, 85.1 nCPM)
- CCDC194: (cell type enhanced, 10.6 nCPM)
- CCSER1: (cell type enhanced, 4297.3 nCPM)
- CDH18: (cell type enhanced, 425.5 nCPM)
- CDH24: (cell type enhanced, 10.6 nCPM)
- CDK5R2: (cell type enhanced, 21.3 nCPM)
- CELF3: (cell type enhanced, 74.5 nCPM)
- CELF4: (cell type enhanced, 265.9 nCPM)
- CELSR3: (cell type enhanced, 10.6 nCPM)
- CFAP418: (cell type enhanced, 31.9 nCPM)
- CHGB: (cell type enhanced, 2903.9 nCPM)
- CHRNA3: (cell type enhanced, 117.0 nCPM)
- CHRNA6 (cholinergic receptor nicotinic alpha 6 subunit): (cell type enhanced, 10.6 nCPM)
- CHRNA7: (cell type enhanced, 53.2 nCPM)
- CHRNB2: (cell type enhanced, 10.6 nCPM)
- CHST1 (carbohydrate sulfotransferase 1): (cell type enhanced, 42.5 nCPM)
- CLCC1: (cell type enhanced, 21.3 nCPM)
- CLSTN2: (cell type enhanced, 457.4 nCPM)
- CNKSR2: (cell type enhanced, 457.4 nCPM)
- CNNM1: (cell type enhanced, 53.2 nCPM)
- CNTFR (ciliary neurotrophic factor receptor): (cell type enhanced, 53.2 nCPM)
- CNTN1: (cell type enhanced, 797.8 nCPM)
- CNTN3 (contactin 3): (cell type enhanced, 393.6 nCPM)
- CNTNAP5 (contactin associated protein family member 5): (cell type enhanced, 425.5 nCPM)
- COL22A1: (cell type enhanced, 74.5 nCPM)
- COLGALT2: (cell type enhanced, 117.0 nCPM)
- CPAMD8: (cell type enhanced, 74.5 nCPM)
- CPLX2: (cell type enhanced, 53.2 nCPM)
- CPT1C: (cell type enhanced, 42.5 nCPM)
- CXXC4: (cell type enhanced, 53.2 nCPM)
- CYB561: (cell type enhanced, 287.2 nCPM)
- CYP26A1: (cell type enhanced, 10.6 nCPM)
- CYP2U1: (cell type enhanced, 74.5 nCPM)
- DBH: (cell type enriched, 893.5 nCPM)
- DCLK3: (cell type enhanced, 21.3 nCPM)
- DDC: (cell type enhanced, 63.8 nCPM)
- DGKB: (cell type enhanced, 755.2 nCPM)
- DGKK: (cell type enhanced, 74.5 nCPM)
- DISP2: (cell type enhanced, 21.3 nCPM)
- DLC1: (cell type enhanced, 872.2 nCPM)
- DLK1: (group enriched, 1616.8 nCPM)
- DLX1: (group enriched, 10.6 nCPM)
- DLX2: (cell type enhanced, 10.6 nCPM)
- DMRTC1B: (cell type enhanced, 10.6 nCPM)
- DNLZ: (cell type enhanced, 10.6 nCPM)
- DRGX (dorsal root ganglia homeobox): (cell type enriched, 42.5 nCPM)
- DYNC1I1: (cell type enhanced, 702.0 nCPM)
- EGFLAM: (cell type enhanced, 329.7 nCPM)
- ELAVL4: (cell type enhanced, 382.9 nCPM)
- EML5: (cell type enhanced, 872.2 nCPM)
- ENSG00000251537: (cell type enhanced, 10.6 nCPM)
- ENSG00000254706: (cell type enhanced, 53.2 nCPM)
- ENSG00000256825: (cell type enhanced, 10.6 nCPM)
- ENSG00000268750: (cell type enhanced, 10.6 nCPM)
- ENSG00000279073: (cell type enhanced, 10.6 nCPM)
- ENSG00000284776: (cell type enhanced, 10.6 nCPM)
- ENSG00000285245: (cell type enhanced, 10.6 nCPM)
- ENSG00000286098: (cell type enhanced, 10.6 nCPM)
- ENSG00000290316: (cell type enhanced, 10.6 nCPM)
- EPHA5: (cell type enhanced, 106.4 nCPM)
- EPHA8: (cell type enhanced, 31.9 nCPM)
- EPHX4: (cell type enhanced, 10.6 nCPM)
- EYA4: (cell type enhanced, 414.8 nCPM)
- FAIM2: (cell type enhanced, 127.6 nCPM)
- FAM131A: (cell type enhanced, 63.8 nCPM)
- FAM135B: (cell type enhanced, 159.6 nCPM)
- FAM162B (family with sequence similarity 162 member B): (cell type enhanced, 159.6 nCPM)
- FAM163B (family with sequence similarity 163 member B): (cell type enhanced, 31.9 nCPM)
- FAM171B: (cell type enhanced, 276.6 nCPM)
- FBLL1: (cell type enhanced, 31.9 nCPM)
- FGF14: (cell type enhanced, 1489.2 nCPM)
- FHOD3: (cell type enhanced, 436.1 nCPM)
- FIZ1: (cell type enhanced, 21.3 nCPM)
- FMN2: (cell type enhanced, 531.8 nCPM)
- FNDC5: (cell type enhanced, 42.5 nCPM)
- FRRS1L: (cell type enhanced, 170.2 nCPM)
- FRS3: (cell type enhanced, 21.3 nCPM)
- FSTL5: (cell type enhanced, 436.1 nCPM)
- GABRG2 (gamma-aminobutyric acid type A receptor subunit gamma2): (cell type enhanced, 42.5 nCPM)
- GABRQ: (cell type enhanced, 10.6 nCPM)
- GAL3ST4: (cell type enhanced, 10.6 nCPM)
- GALNT13: (cell type enhanced, 744.6 nCPM)
- GALNT16 (polypeptide N-acetylgalactosaminyltransferase 16): (cell type enhanced, 31.9 nCPM)
- GALNT8: (cell type enhanced, 31.9 nCPM)
- GARNL3: (cell type enhanced, 265.9 nCPM)
- GDF10: (cell type enhanced, 53.2 nCPM)
- GDF7: (cell type enhanced, 31.9 nCPM)
- GFRA2 (GDNF family receptor alpha 2): (cell type enhanced, 74.5 nCPM)
- GJD2: (cell type enhanced, 21.3 nCPM)
- GLCCI1: (cell type enhanced, 457.4 nCPM)
- GLRA1: (cell type enhanced, 42.5 nCPM)
- GLRA3: (cell type enhanced, 31.9 nCPM)
- GLT8D2: (cell type enhanced, 42.5 nCPM)
- GLYATL2 (glycine-N-acyltransferase like 2): (cell type enhanced, 21.3 nCPM)
- GNG4: (cell type enhanced, 53.2 nCPM)
- GOLGA7B: (cell type enhanced, 21.3 nCPM)
- GPLD1: (cell type enhanced, 63.8 nCPM)
- GPR137C: (cell type enhanced, 202.1 nCPM)
- GPR155: (cell type enhanced, 393.6 nCPM)
- GPR176: (cell type enhanced, 95.7 nCPM)
- GPR61: (cell type enhanced, 10.6 nCPM)
- GRIA2: (cell type enhanced, 244.6 nCPM)
- GRID1 (glutamate ionotropic receptor delta type subunit 1): (cell type enhanced, 170.2 nCPM)
- GRIK1: (group enriched, 1297.7 nCPM)
- GRIK2: (cell type enhanced, 563.8 nCPM)
- GRIK4: (cell type enhanced, 117.0 nCPM)
- GRIK5: (cell type enhanced, 53.2 nCPM)
- GRIP1: (cell type enhanced, 744.6 nCPM)
- GRM7: (cell type enhanced, 1138.1 nCPM)
- GVQW3: (cell type enhanced, 31.9 nCPM)
- H2AB1: (cell type enhanced, 10.6 nCPM)
- HAND2: (cell type enhanced, 180.8 nCPM)
- HCN1: (cell type enhanced, 287.2 nCPM)
- HDAC9: (cell type enhanced, 2648.6 nCPM)
- HEYL: (cell type enhanced, 31.9 nCPM)
- HMGCLL1: (cell type enhanced, 138.3 nCPM)
- HOXD3: (cell type enhanced, 53.2 nCPM)
- HPCAL4: (cell type enhanced, 21.3 nCPM)
- HRK: (cell type enhanced, 74.5 nCPM)
- HS6ST3: (cell type enhanced, 1361.5 nCPM)
- HSF4: (cell type enhanced, 31.9 nCPM)
- HTATSF1: (cell type enhanced, 170.2 nCPM)
- HTR1B: (cell type enhanced, 10.6 nCPM)
- ICA1: (cell type enhanced, 521.2 nCPM)
- IGFBPL1: (cell type enhanced, 21.3 nCPM)
- IGSF1 (immunoglobulin superfamily member 1): (cell type enhanced, 42.5 nCPM)
- IGSF21 (immunoglobin superfamily member 21): (cell type enhanced, 53.2 nCPM)
- IGSF22: (cell type enhanced, 21.3 nCPM)
- IGSF9B: (cell type enhanced, 85.1 nCPM)
- INSM1: (cell type enhanced, 74.5 nCPM)
- INSRR: (cell type enhanced, 10.6 nCPM)
- IQCC: (cell type enhanced, 10.6 nCPM)
- JAKMIP2: (cell type enhanced, 276.6 nCPM)
- JAKMIP3: (cell type enhanced, 42.5 nCPM)
- JPH3: (cell type enhanced, 31.9 nCPM)
- KBTBD6: (cell type enhanced, 31.9 nCPM)
- KCNC4: (cell type enhanced, 74.5 nCPM)
- KCNH2: (cell type enhanced, 63.8 nCPM)
- KCNH5: (cell type enhanced, 127.6 nCPM)
- KCNH8: (cell type enhanced, 510.6 nCPM)
- KCNIP1: (cell type enhanced, 138.3 nCPM)
- KCNJ12: (cell type enhanced, 31.9 nCPM)
- KCNJ5 (potassium inwardly rectifying channel subfamily J member 5): (cell type enhanced, 31.9 nCPM)
- KCNJ9: (cell type enhanced, 10.6 nCPM)
- KCNK10: (cell type enhanced, 21.3 nCPM)
- KCNK9: (cell type enhanced, 53.2 nCPM)
- KCNQ2: (cell type enhanced, 74.5 nCPM)
- KCNQ5: (cell type enhanced, 531.8 nCPM)
- KCTD16: (cell type enhanced, 436.1 nCPM)
- KCTD21: (cell type enhanced, 31.9 nCPM)
- KIAA1614: (cell type enhanced, 31.9 nCPM)
- KIF26A: (cell type enhanced, 53.2 nCPM)
- KLF14: (cell type enhanced, 10.6 nCPM)
- KRT9: (cell type enhanced, 10.6 nCPM)
- L1CAM: (cell type enhanced, 85.1 nCPM)
- LINGO2: (cell type enhanced, 851.0 nCPM)
- LINGO4: (cell type enhanced, 10.6 nCPM)
- LOXL3: (cell type enhanced, 31.9 nCPM)
- LRRC4B: (cell type enhanced, 42.5 nCPM)
- LRRN3: (cell type enhanced, 85.1 nCPM)
- MAB21L1: (cell type enhanced, 31.9 nCPM)
- MAB21L2: (cell type enhanced, 21.3 nCPM)
- MAGEB3: (cell type enhanced, 10.6 nCPM)
- MAGEC3: (cell type enhanced, 10.6 nCPM)
- MAGEE1 (MAGE family member E1): (cell type enhanced, 31.9 nCPM)
- MARCHF4: (cell type enhanced, 63.8 nCPM)
- MDGA1: (cell type enhanced, 53.2 nCPM)
- MGAT4C: (cell type enhanced, 265.9 nCPM)
- MIEF2: (cell type enhanced, 10.6 nCPM)
- MRO: (cell type enhanced, 21.3 nCPM)
- MYH15: (cell type enhanced, 42.5 nCPM)
- MYT1L: (cell type enhanced, 329.7 nCPM)
- NACAD: (cell type enhanced, 10.6 nCPM)
- NALCN: (cell type enhanced, 255.3 nCPM)
- NALF1: (cell type enhanced, 1765.7 nCPM)
- NAP1L5: (cell type enhanced, 31.9 nCPM)
- NAT8: (cell type enhanced, 10.6 nCPM)
- NAV1: (cell type enhanced, 265.9 nCPM)
- NCAM1: (cell type enhanced, 819.0 nCPM)
- NCAM2: (cell type enhanced, 1106.2 nCPM)
- NCDN (neurochondrin): (cell type enhanced, 31.9 nCPM)
- NDRG4: (cell type enhanced, 265.9 nCPM)
- NDST3: (cell type enhanced, 117.0 nCPM)
- NECAB1: (cell type enhanced, 127.6 nCPM)
- NELL2: (cell type enhanced, 202.1 nCPM)
- NGB: (cell type enhanced, 10.6 nCPM)
- NKAIN1: (cell type enhanced, 63.8 nCPM)
- NMBR: (cell type enhanced, 10.6 nCPM)
- NMNAT2: (cell type enhanced, 138.3 nCPM)
- NOL4 (nucleolar protein 4): (cell type enhanced, 191.5 nCPM)
- NOMO1: (cell type enhanced, 21.3 nCPM)
- NOX3: (cell type enhanced, 10.6 nCPM)
- NPR2: (cell type enhanced, 21.3 nCPM)
- NPSR1: (cell type enhanced, 10.6 nCPM)
- NR0B1: (cell type enhanced, 10.6 nCPM)
- NR5A1: (cell type enhanced, 10.6 nCPM)
- NRCAM: (cell type enhanced, 542.5 nCPM)
- NRG1 (neuregulin 1): (cell type enhanced, 1244.5 nCPM)
- NSG2: (cell type enhanced, 95.7 nCPM)
- NT5C1A (5'-nucleotidase, cytosolic IA): (cell type enhanced, 31.9 nCPM)
- NT5DC2: (cell type enhanced, 74.5 nCPM)
- NT5E: (cell type enhanced, 74.5 nCPM)
- NTRK1: (cell type enhanced, 31.9 nCPM)
- NTRK3: (cell type enhanced, 244.6 nCPM)
- NUTM2E: (cell type enhanced, 21.3 nCPM)
- NXPH1: (cell type enhanced, 414.8 nCPM)
- OPRD1: (cell type enhanced, 21.3 nCPM)
- OPRM1 (opioid receptor mu 1): (cell type enhanced, 106.4 nCPM)
- OTOA: (cell type enhanced, 10.6 nCPM)
- OVCH1: (cell type enhanced, 21.3 nCPM)
- PAK3: (cell type enhanced, 510.6 nCPM)
- PAK6: (cell type enhanced, 21.3 nCPM)
- PAMR1 (peptidase domain containing associated with muscle regeneration 1): (cell type enhanced, 276.6 nCPM)
- PAQR6: (cell type enhanced, 21.3 nCPM)
- PARM1: (cell type enhanced, 223.4 nCPM)
- PCDHB6: (group enriched, 10.6 nCPM)
- PCDHB9: (cell type enhanced, 42.5 nCPM)
- PCDHGA1: (cell type enhanced, 10.6 nCPM)
- PCLO: (cell type enhanced, 840.3 nCPM)
- PCSK2: (cell type enhanced, 882.9 nCPM)
- PDE2A: (cell type enhanced, 63.8 nCPM)
- PDE8B: (cell type enhanced, 21.3 nCPM)
- PDP2: (cell type enhanced, 31.9 nCPM)
- PENK: (cell type enhanced, 372.3 nCPM)
- PHOX2A: (cell type enriched, 63.8 nCPM)
- PHOX2B: (cell type enriched, 95.7 nCPM)
- PIANP: (cell type enhanced, 31.9 nCPM)
- PKIA: (cell type enhanced, 138.3 nCPM)
- PLAC1: (cell type enhanced, 10.6 nCPM)
- PLAG1: (cell type enhanced, 127.6 nCPM)
- PLCB4: (cell type enhanced, 659.5 nCPM)
- PLCXD3: (cell type enhanced, 319.1 nCPM)
- PLXNA4: (cell type enhanced, 212.7 nCPM)
- PNMT: (cell type enhanced, 244.6 nCPM)
- POMGNT2: (cell type enhanced, 42.5 nCPM)
- PPFIA2: (cell type enhanced, 712.7 nCPM)
- PRLHR: (group enriched, 31.9 nCPM)
- PROKR1 (prokineticin receptor 1): (cell type enhanced, 10.6 nCPM)
- PRR36: (cell type enhanced, 10.6 nCPM)
- PRRT4: (group enriched, 21.3 nCPM)
- PRTG: (cell type enhanced, 95.7 nCPM)
- PRUNE2: (cell type enhanced, 1074.3 nCPM)
- PSRC1: (cell type enhanced, 21.3 nCPM)
- PTPRN: (cell type enhanced, 63.8 nCPM)
- PTPRR: (cell type enhanced, 159.6 nCPM)
- RAB39A (RAB39A, member RAS oncogene family): (cell type enhanced, 21.3 nCPM)
- RAB39B: (cell type enhanced, 10.6 nCPM)
- RAB3B: (cell type enhanced, 85.1 nCPM)
- RAB3C: (cell type enhanced, 255.3 nCPM)
- RAB6B: (cell type enhanced, 53.2 nCPM)
- RADIL: (cell type enhanced, 42.5 nCPM)
- RALYL: (cell type enhanced, 2063.6 nCPM)
- RASD2: (cell type enhanced, 31.9 nCPM)
- RASGEF1A: (cell type enhanced, 21.3 nCPM)
- RCOR2: (cell type enhanced, 10.6 nCPM)
- RELN (reelin): (cell type enhanced, 170.2 nCPM)
- RET: (cell type enhanced, 234.0 nCPM)
- RFX6: (group enriched, 170.2 nCPM)
- RGPD4: (cell type enhanced, 10.6 nCPM)
- RGS4: (cell type enhanced, 53.2 nCPM)
- RGS5: (group enriched, 1223.2 nCPM)
- RGS7: (cell type enhanced, 851.0 nCPM)
- RGS7BP: (cell type enhanced, 85.1 nCPM)
- RIMBP2: (cell type enhanced, 308.5 nCPM)
- RIMS3: (cell type enhanced, 42.5 nCPM)
- RIMS4: (cell type enhanced, 21.3 nCPM)
- RNF112: (cell type enhanced, 10.6 nCPM)
- RNF228: (cell type enhanced, 10.6 nCPM)
- RNFT2 (ring finger protein, transmembrane 2): (cell type enhanced, 42.5 nCPM)
- ROBO1: (cell type enhanced, 1648.7 nCPM)
- RTL1: (cell type enhanced, 42.5 nCPM)
- RTL4: (cell type enhanced, 10.6 nCPM)
- RUNDC3A (RUN domain containing 3A): (cell type enhanced, 31.9 nCPM)
- SALL4: (cell type enhanced, 21.3 nCPM)
- SAMD11: (cell type enhanced, 63.8 nCPM)
- SAMD13: (cell type enhanced, 53.2 nCPM)
- SAMD5: (cell type enhanced, 265.9 nCPM)
- SAPCD2: (cell type enhanced, 10.6 nCPM)
- SCARA5: (cell type enhanced, 53.2 nCPM)
- SCG2: (cell type enhanced, 691.4 nCPM)
- SCN3B: (cell type enhanced, 74.5 nCPM)
- SEZ6L: (cell type enhanced, 202.1 nCPM)
- SGCD: (cell type enhanced, 776.5 nCPM)
- SGSM1: (cell type enhanced, 127.6 nCPM)
- SH2D3C: (cell type enhanced, 85.1 nCPM)
- SHANK1: (cell type enhanced, 42.5 nCPM)
- SHF: (cell type enhanced, 42.5 nCPM)
- SHISA9: (cell type enhanced, 234.0 nCPM)
- SIDT1: (cell type enhanced, 138.3 nCPM)
- SLC18A1: (group enriched, 106.4 nCPM)
- SLC18A2: (cell type enhanced, 138.3 nCPM)
- SLC24A2: (cell type enhanced, 797.8 nCPM)
- SLC26A11: (cell type enhanced, 95.7 nCPM)
- SLC29A1: (cell type enhanced, 127.6 nCPM)
- SLC29A4 (solute carrier family 29 member 4): (cell type enhanced, 74.5 nCPM)
- SLC31A1: (cell type enhanced, 234.0 nCPM)
- SLC35F3: (cell type enhanced, 297.8 nCPM)
- SLC36A1: (cell type enhanced, 74.5 nCPM)
- SLC38A11: (cell type enhanced, 244.6 nCPM)
- SLC6A17: (cell type enhanced, 42.5 nCPM)
- SLC6A2: (cell type enhanced, 31.9 nCPM)
- SLC7A14: (cell type enhanced, 63.8 nCPM)
- SLC8A2: (cell type enhanced, 31.9 nCPM)
- SLIT3 (slit guidance ligand 3): (cell type enhanced, 712.7 nCPM)
- SMIM10L2A: (cell type enhanced, 21.3 nCPM)
- SMIM10L2B: (cell type enhanced, 10.6 nCPM)
- SMIM45: (cell type enhanced, 10.6 nCPM)
- SNAP91 (synaptosome associated protein 91): (cell type enhanced, 234.0 nCPM)
- SNTG1: (cell type enhanced, 553.1 nCPM)
- SORBS2: (cell type enhanced, 1872.1 nCPM)
- SORCS1 (sortilin related VPS10 domain containing receptor 1): (cell type enhanced, 180.8 nCPM)
- SORCS3: (cell type enhanced, 223.4 nCPM)
- SPEG: (cell type enhanced, 74.5 nCPM)
- SPMAP2L: (cell type enhanced, 10.6 nCPM)
- SPOCK3: (cell type enhanced, 723.3 nCPM)
- SPRED3: (cell type enhanced, 10.6 nCPM)
- SPRY4: (cell type enhanced, 74.5 nCPM)
- SPTBN4 (spectrin beta, non-erythrocytic 4): (cell type enhanced, 148.9 nCPM)
- SRRM3: (cell type enhanced, 191.5 nCPM)
- SRRM4: (cell type enhanced, 170.2 nCPM)
- STAC (SH3 and cysteine rich domain): (cell type enhanced, 202.1 nCPM)
- STK32A: (cell type enhanced, 117.0 nCPM)
- STMN2: (cell type enhanced, 95.7 nCPM)
- STMN3: (cell type enhanced, 63.8 nCPM)
- STXBP5L (syntaxin binding protein 5L): (cell type enhanced, 425.5 nCPM)
- SULT4A1: (cell type enhanced, 21.3 nCPM)
- SUV39H1: (cell type enhanced, 21.3 nCPM)
- SYNE3: (cell type enhanced, 106.4 nCPM)
- SYNGR3: (cell type enhanced, 10.6 nCPM)
- SYT1: (cell type enhanced, 1372.2 nCPM)
- SYT10: (cell type enhanced, 53.2 nCPM)
- SYT14: (cell type enhanced, 202.1 nCPM)
- SYT4: (cell type enhanced, 63.8 nCPM)
- SYT5: (cell type enhanced, 31.9 nCPM)
- TAB1: (cell type enhanced, 74.5 nCPM)
- TAFA1: (cell type enhanced, 329.7 nCPM)
- TAFA3: (cell type enhanced, 31.9 nCPM)
- TDRD5: (cell type enhanced, 21.3 nCPM)
- TENM1: (cell type enhanced, 329.7 nCPM)
- TFAP2B: (cell type enhanced, 117.0 nCPM)
- TH: (cell type enriched, 414.8 nCPM)
- TIGD6: (cell type enhanced, 21.3 nCPM)
- TLX2: (cell type enhanced, 21.3 nCPM)
- TMED7-TICAM2: (cell type enhanced, 31.9 nCPM)
- TMEM100 (transmembrane protein 100): (cell type enhanced, 31.9 nCPM)
- TMEM130 (transmembrane protein 130): (cell type enhanced, 159.6 nCPM)
- TMEM198: (cell type enhanced, 42.5 nCPM)
- TMEM200C: (cell type enhanced, 10.6 nCPM)
- TMEM271: (cell type enhanced, 10.6 nCPM)
- TMEM63C: (cell type enhanced, 21.3 nCPM)
- TMOD1: (cell type enhanced, 563.8 nCPM)
- TMOD2: (cell type enhanced, 95.7 nCPM)
- TMPRSS15 (transmembrane serine protease 15): (cell type enhanced, 10.6 nCPM)
- TRANK1: (cell type enhanced, 127.6 nCPM)
- TRIM67: (cell type enhanced, 10.6 nCPM)
- TSHZ3: (cell type enhanced, 191.5 nCPM)
- TTC8: (cell type enhanced, 191.5 nCPM)
- TUB (TUB bipartite transcription factor): (cell type enhanced, 95.7 nCPM)
- TUBB4A: (cell type enhanced, 31.9 nCPM)
- TVP23A: (cell type enhanced, 31.9 nCPM)
- UFSP1: (cell type enhanced, 10.6 nCPM)
- UGT3A2: (cell type enhanced, 10.6 nCPM)
- UNC13A: (cell type enhanced, 74.5 nCPM)
- UNC5A: (cell type enhanced, 42.5 nCPM)
- UNC5B: (cell type enhanced, 117.0 nCPM)
- UNC5C: (cell type enhanced, 2478.4 nCPM)
- UNC5D: (cell type enhanced, 404.2 nCPM)
- UNC80: (cell type enhanced, 648.9 nCPM)
- USP27X: (cell type enhanced, 21.3 nCPM)
- VAT1L: (cell type enhanced, 361.7 nCPM)
- VSTM2A: (cell type enhanced, 31.9 nCPM)
- VSTM2L: (cell type enhanced, 74.5 nCPM)
- VWA5B2: (cell type enhanced, 255.3 nCPM)
- VWDE: (cell type enhanced, 42.5 nCPM)
- WDCP: (cell type enhanced, 21.3 nCPM)
- WDR17: (cell type enhanced, 127.6 nCPM)
- XKR7 (XK related 7): (cell type enhanced, 10.6 nCPM)
- XKRX: (cell type enhanced, 21.3 nCPM)
- ZC3HAV1L: (cell type enhanced, 10.6 nCPM)
- ZCCHC18: (cell type enhanced, 10.6 nCPM)
- ZFHX4: (cell type enhanced, 191.5 nCPM)
- ZFP28: (cell type enhanced, 31.9 nCPM)
- ZFR2: (cell type enhanced, 85.1 nCPM)
- ZNF14: (cell type enhanced, 53.2 nCPM)
- ZNF275: (cell type enhanced, 53.2 nCPM)
- ZNF319: (cell type enhanced, 21.3 nCPM)
- ZNF423: (cell type enhanced, 127.6 nCPM)
- ZNF446: (cell type enhanced, 31.9 nCPM)
- ZNF493: (cell type enhanced, 74.5 nCPM)
- ZNF554: (cell type enhanced, 21.3 nCPM)
- ZNF667: (cell type enhanced, 42.5 nCPM)
- ZPLD1 (zona pellucida like domain containing 1): (cell type enhanced, 21.3 nCPM)
- ZSWIM1: (cell type enhanced, 10.6 nCPM)

Gene class: Elevated expression in Adrenal medulla cells (cell type)
